Organism: Homo sapiens
Source: Enrichr library Rare Diseases AutoRIF ARCHS4 Predictions
Set type: genes associated with a disease
Resource: https://amp.pharm.mssm.edu/geneshot/

Genes (200):
LILRB2 CCRL2 CD68 PFKFB3 VSIG4 P2RY6 LY96 PLEK IL1RN SRC LAMP1 TYMP C5AR1 SLAMF1 RNF19B PIM3 SIGLEC9 ACP5 TNF ASAH1 HCK CAPG SOD2 LAIR1 TREM2
GRAMD1A CREG1 GNS FUCA1 TBXAS1 SQOR KCNN4 NCKAP1L FERMT3 SLC37A2 CD163 CCL3L3 NIPAL4 MGAT1 PILRA SLC49A3 C1QA AMPD3 CTSS MMP9 LY86 CPVL HLA-DPB1 PIK3R5 IFNGR2
CD274 ADGRE2 PTPN1 TNFAIP8 TNFSF13 DHX58 ADPRH GRN CD4 TMEM51 MMP19 TPP1 KCNK13 MSR1 IL15RA MOB3C DRAM1 GPR132 SLC15A3 NRROS CD84 BCL3 TNFRSF14 ACOD1 HLA-DRB1
SLC2A6 ADA2 SLAMF7 HEXB PKD2L1 NFKB2 FCER1G SIGLEC1 CTSH LAPTM5 FLVCR2 KMO SOCS1 NEURL3 CTSD CCR5 TICAM1 TLR2 SAMSN1 CCR1 NINJ1 PLA2G7 HLA-DMB PSAP LILRB5
C3AR1 SPI1 FPR3 MAN2B1 RASSF4 CTSA LACTB SLC43A2 CYBA PLAUR IRAK2 CD14 AIF1 LAP3 SCPEP1 CTSB GAA TOM1 PIK3AP1 XXBAC-BPG116M5.17 BCL2A1 SLC7A7 TYROBP TNIP1 C2
CXCL3 SLC43A3 LGALS9 VAV1 ICAM1 RNASE1 SLAMF8 UNC93B1 IL10RA OASL SPHK1 CSF1R CTSL EHD1 MYO9B EMILIN2 RELB RAB7B RHOG GPX1 RAB20 LILRB4 FCGRT MS4A7 LGMN
TSPAN33 LHFPL2 ADAP2 STAT5A METRNL NPL FTH1 MSC ARHGAP31 STX11 CYBB TRPM2 PLEKHO2 FOLR2 GPR84 CH507-9B2.1 LILRB1 CTSZ OSCAR MS4A4A TFEC TNFAIP2 NR1H3 NFKB1 CEBPB
STAB1 SAMHD1 CXCL16 IL27 FTL NPC2 GM2A CMKLR1 IER3 TRAF1 ZC3H12A SOCS3 PRKCD C1QC NFKBIE TNFRSF1B MAFB IRF5 CYP27A1 IFI30 CD40 ADORA2A ABCD1 SIRPA SLCO2B1

Gene list: Papular urticaria
